Organism: Danio rerio
Source: ZFIN single-gene phenotypes, by affected structure or process
Aspect: biological process

Genes whose perturbation gives this phenotype (1):
- tnnt2a (troponin T type 2a (cardiac)): (decreased rate) tnnt2a<swu77/swu77>; s843Tg ZDB-PUB-180624-3

Further genes annotated to more specific terms (1):
cdh5

Phenotype: blood vessel endothelial cell delamination
The process of negative regulation of cell adhesion that results in blood vessel endothelial cells splitting off from an existing endothelial sheet.
Identifier: GO:0097497
Parent terms: is a delamination
Child terms with annotated genes: blood vessel endothelial cell delamination involved in blood vessel lumen ensheathment (1)
